Cellular Response to Glucocorticoid Stimulus (GO:0071385)
Homo sapiens, Enrichr library GO Biological Process 2026

Set type: genes annotated to a Gene Ontology biological process
Resource: http://www.geneontology.org/

Genes (29):
ANXA1, AQP1, BCL2L11, FAM107A, HNRNPU, ISL1, KLF9, NEUROD1, NR3C1, PCK1, PCK2, REST, SSTR2, SSTR4, SSTR5, UBE2L3, UGT1A1, UGT1A10, UGT1A3, UGT1A4, UGT1A5, UGT1A6, UGT1A7, UGT1A8, UGT1A9,
ZFP36, ZFP36L1, ZFP36L2, ZNF764
